GO term: positive regulation of relaxation of smooth muscle
Species: Homo sapiens
Database: Gene Ontology annotations
Description: Any process that activates or increases the frequency, rate or extent of relaxation of smooth muscle.
Identifier: GO:1901082
Synonyms: activation of smooth muscle relaxation; positive regulation of smooth muscle relaxation; up regulation of relaxation of smooth muscle; up regulation of smooth muscle relaxation; up-regulation of relaxation of smooth muscle; up-regulation of smooth muscle relaxation
Parent terms: is a positive regulation of relaxation of muscle; is a regulation of relaxation of smooth muscle
Regulates: positively regulates relaxation of smooth muscle
Child terms with annotated genes: positive regulation of uterine smooth muscle relaxation (1)
Aspect: biological process
Evidence codes: ISS sequence or structural similarity

Genes annotated directly (2):
- GNAI1 (G protein subunit alpha i1): acts upstream of, ISS PMID:9843699
- NPR3 (natriuretic peptide receptor 3): involved in, ISS

Further genes annotated to more specific terms (1):
ABCC8
